# GOCC_TOM_COMPLEX

Organism: Homo sapiens
Source: MSigDB 2026.2.Hs, GO cellular component

TOM complex

Members (9):
TOMM20, TOMM5, MUL1, TOMM22, TOMM6, TRABD, TOMM40, TOMM7, TOMM70

Exact source: GO:0140596
